Organism: Rattus norvegicus
Source: Rat Genome Database disease ontology annotations
Evidence codes: ISO sequence orthology

Genes annotated directly (1):
- Pex10 (peroxisomal biogenesis factor 10): ISO from ClinVar PMID:10862081

Disease: Peroxisome Biogenesis Disorder, Complementation Group 7
Identifier: DOID:9008179
Parent terms: is a peroxisomal biogenesis disorder
